microRNA set: GO0008544 epidermis development
Species: Rattus norvegicus
Database: miEAA, miRWalk GO mature

microRNAs (1):
- rno-miR-34a-5p
